Organism: Schizosaccharomyces pombe
Source: PomBase single-locus phenotype annotations

Genes whose perturbation gives this phenotype (4):
- rga7 (Rho-type GTPase-activating protein Rga7): Rga7-mEGFP (fusion_or_chimera, Not assayed or wild type, microscopy) PMID:41144523
- rng10 (protein Rng10): Rng10-mEGFP (fusion_or_chimera, Not assayed or wild type, microscopy) PMID:41144523
- spa2 (GTPase-activating protein): spa2delta (deletion, microscopy) PMID:25428987
- ync13 (Munc family exocytic/endocytic regulator Ync13): mECitrine-Ync13 (fusion_or_chimera, Ectopic, microscopy) PMID:41144523

Phenotype: protein mislocalized to mitochondrion
A cell phenotype observed in the vegetative growth phase of the life cycle in which a protein that is not normally found in the mitochondrion is observed there.
Identifier: FYPO:0004478
Synonyms: ectopic protein localization to mitochondrion; protein mislocalised to mitochondrion; protein mislocalised to mitochondrion during vegetative growth; protein mislocalized to mitochondrion during vegetative growth
Parent terms: is a protein mislocalized to cytoplasm during vegetative growth
